# beta-1,4-mannosylglycoprotein 4-beta-N-acetylglucosaminyltransferase activity

Organism: Xenopus laevis
Source: Gene Ontology annotations
Aspect: molecular function
Evidence codes: IEA electronic annotation

Catalysis of the reaction: UDP-N-acetyl-D-glucosamine + beta-D-mannosyl-R = UDP + 4-(N-acetyl-beta-D-glucosaminyl)-beta-D-mannosyl-R.

Genes annotated directly (2):
- mgat3.L (mannosyl (beta-1,4-)-glycoprotein beta-1,4-N-acetylglucosaminyltransferase L homeolog): enables, IEA
- mgat3.S (mannosyl (beta-1,4-)-glycoprotein beta-1,4-N-acetylglucosaminyltransferase S homeolog): enables, IEA

Identifier: GO:0003830
Parent terms: is a acetylglucosaminyltransferase activity; is a catalytic activity, acting on a glycoprotein
